BORCS8-MEF2B (BORCS8-MEF2B readthrough)
Homo sapiens, RegNetwork

Targets (4):
BORCS8-MEF2B TEAD1 TEX11 CABIN1
